# Ddx21 (DExD box helicase 21)

Organism: Mus musculus
Source: ChIP-Atlas target genes
Method: ChIP-seq peaks within 1 kb of the transcription start site, averaged over public experiments; at most 1,000 genes are listed

Genes ranked by mean peak score (1000):
Med27, Dmac1, Specc1, Fbxo48, Ccp110, Pemt, Chchd6, Prkn, Pacrg, Tmem101, Xrra1, Spcs2, Cep128, Snapin, Skic2, Nelfe, Ciao3, Rpia, Ccdc150, Cops8, Wdr59, Acp2, Rab29, Krr1, Itpr1,
Zfp28, Kif2c, Dcp1a, Nudt13, Cdk5rap2, Togaram1, Klhl28, Dhx33, Pcm1, Mapkapk5, Ube3c, R3hcc1l, Clp1, Mitf, Zfp317, Syt3, Spink10, Snrpc, Ift88, Fbxo38, Zfp637, Vps50, Clcn7, Mrps25, Hacd2,
Fdps, Strn, Zcchc8, Smim11, Gatb, Iftap, Igsf9, Ccdc126, Med6, Adipor2, Zfp738, Snx27, Atp13a2, Zscan22, Polrmt, Cpsf1, Edem2, Smpd3, Prim1, Xab2, Pet100, Retsat, Elmod3, Aars2, Srprb,
Lrrc51, Zfp37, N4bp2l2, Lcorl, Zim1, Ccdc22, Zbtb17, Usp31, Tmed9, Rexo2, Cpap, Ctnnbl1, Tsn, Skic3, Arsk, Ptprf, Qtrt2, Ormdl3, Ccdc191, Praf2, Mrpl44, Gtpbp2, Fbxl18, Polr1b, Gfus,
Zfp354a, Ap5s1, Ndrg3, Smarcal1, Bbs9, Wdr53, Fbxo45, Zfp108, Rps3, Ipo8, Cnot4, Psmc4, Zfp90, Pierce2, Ccpg1, Adat1, Tomm7, Smug1, Commd9, Aplf, Pigu, Ahcyl1, Rpl27, Trak2, Knstrn,
Trappc3, Tex30, Ddx23, Dstyk, Mff, Ippk, Slc38a12, Nat9, Napb, 1110004F10Rik, Chchd3, Txlng, Slc25a19, Fbf1, Wrn, Srp19, Purg, Mrpl19, Ccdc77, Tmem147, Agap1, Mfn2, Ap2s1, Ndufv1, Zfp189,
Mrpl50, Tpgs2, AW554918, Ubr4, Matcap2, Snw1, Cc2d1a, Aph1a, Brme1, Rad18, Psma2, Mrpl32, Kpna3, Sertad3, Trap1, Thyn1, Pacc1, Acad8, Mrpl42, Zfp933, Ralgapb, Nfxl1, Eml6, Npl, Zfyve1,
Oscar, Ndufa3, Cox7c, Tbck, Aimp1, Ints4, Atp5f1e, Tmed5, Rab8b, Ccdc18, Pafah2, Wdpcp, Scrib, Polr3f, Mdh1, Dzank1, Slc38a9, Dnajc18, Atp5po, Tmtc3, Cep290, 9130401M01Rik, Abcb8, Setmar, Nrde2,
Bet1, Rab5c, Pus3, Espl1, Ddx25, Slc27a4, Psmd11, Psmd7, Crebl2, Serpini1, Psmd4, Pdcd10, Map2k5, Ing3, Sec11c, Cox7a2, Rpp30, Zfp369, Etfdh, 4930579G24Rik, Ppp1r12b, Cacng7, Smu1, Peli1, Acly,
Opa1, B3galnt2, Zfp354c, Tomm22, Ankle2, Krabd3, Calcoco1, Tmem150a, Snx3, Lrwd1, Alkbh4, Haus6, Josd2, Usp35, Sec61a1, Kctd21, Vrk1, Naa60, Dtx2, Wbp2, Ap2m1, Ubl7, Snrnp200, Nup214, 1810024B03Rik,
Clint1, Mrpl21, Ighmbp2, Fcsk, Vti1b, Sel1l, Jtb, Eif4a3, Dazap1, Fam193a, Ddx47, Cxxc1, Dimt1, Wdr70, Jrk, Prmt6, Appl2, Dars2, Plekha1, 2210016L21Rik, Zfp14, Nelfa, Psmd10, Atg4a, Ahcyl2,
Ubl3, Ahcy, Abcc5, Rrm1, Ipo13, Gtse1, Fam185a, Cnih4, Ccdc146, Gtpbp8, Rabac1, Akirin2, Slc35b4, Sgsm3, Gmppa, St3gal2, Castor2, Vps41, Kbtbd7, Hscb, Chek2, Phactr4, Cwc22, Mrps33, Usp30,
Lcmt1, Unc50, Tle4, Coa5, Smndc1, Nup153, Phb1, Alg14, Tnfaip1, Ift20, Nars1, Eif3c, Ctu1, Dgat1, Ubac2, Rubcn, Ppme1, C2cd3, Thumpd3, Tfpt, Prpf31, Ate1, Chmp4b, Trp53rkb, Rsbn1,
Scrn3, Cirsr, Pank3, Inpp5b, Clpb, Tonsl, Eif2s2, Zfp420, Rptor, Abcf2, Wrnip1, Slc29a2, Suclg1, Mars1, Trmt10a, Mttp, Slc31a2, Fastkd1, Creld2, Alg12, Adrm1, Tmem115, Psmb5, Prpf19, Rps20,
Prkcsh, Odad3, Zw10, Rab30, Btrc, Ushbp1, Bod1, Babam1, Bicd2, Adam22, Zfyve19, Rpp40, Rab5if, Dnajc17, Fntb, Zfp180, Nop14, Grk4, Slc39a13, Mrps15, Adck1, Tmem33, Polk, Cert1, Pa2g4,
Calr3, 1700030K09Rik, Sirt2, Nfkbib, Llgl1, Terf2, Atl3, Utp15, Ankra2, Sh3bgrl2, Phlpp1, Pdia5, Ero1b, Vcpip1, Arpp19, Rab3c, M6pr, Cbr4, Zfp142, Taf8, Bcs1l, Letm1, Kbtbd8, Stau1, Pgm2l1,
Cant1, Zcwpw2, Clec16a, Azi2, Ncbp2, Ncbp2as2, Spdye4b, Rbak, Ptpn23, Katnal1, Sf3b2, Pibf1, Dis3, Tbx6, Rab1a, Tfip11, Cdk11b, Zfp286, Tcof1, Nxt1, Ttc13, Lta4h, Arv1, Xpot, Cdk19,
Ccnt1, Supt4a, Dcaf1, Abraxas2, Zfp729a, Ube2j2, Ppcdc, Men1, Thoc3, Ablim2, Zfp60, Zdhhc16, Exosc1, Zfp691, Ric8b, Psmb2, Smim13, Dnm1l, Coa8, Bag5, Slc25a27, Cyp39a1, Pprc1, Dync1i2, Znfx1,
Gtf2h4, Zfp846, Atg4c, Rexo4, Snx16, Rfx1, Ncdn, Med24, Erlin2, AU040320, Slmap, Dym, Bloc1s5, Zfp94, Dffb, Cep104, Tsc2, Nup205, Nthl1, Ksr1, Tmem127, Timm22, Mpp7, Ciao1, Plaa,
Psmd3, Zfp451, Ube2d1, Fbxo46, Csrnp2, Trub1, Tmem68, Tgs1, Dhx8, Secisbp2, Cops7a, Borcs7, Timm21, Sf3b5, Fbxo15, Txnl4b, Dhx38, Utp11, Ogfod1, Nudt21, Nmt1, Naa35, Afg1l, Wnk1, Rbm6,
Gpt2, Desi2, Stk25, Rab1b, Rab18, Mrpl24, Snd1, Serbp1, Fam168a, Slc9d1, Dcun1d2, Cycs, Zfp940, Wdfy2, Ifrd2, Mettl8, Dcaf17, Slx1b, Bola2, Nudcd1, Gpd1l, Eny2, Scyl3, Psmc3, Clptm1l,
Trmt1l, Swt1, Coq9, Ciapin1, 9430015G10Rik, Abl1, Prpf4, Cdc26, Zfp748, Ppp6c, Gspt1, Zfp169, Zfp473, Vrk3, Cdc34, Rbsn, Mvb12a, Farsa, Faf1, Enkd1, 4933405L10Rik, Hace1, Rps5, Elp6, Poglut2,
Lztr1, Ing4, Bivm, Asxl1, Ssr3, Phb2, Mex3a, Emg1, Eftud2, Dnaaf19, Tmem208, Fbxl9, Zc3h11a, Zbed6, Tmem245, Ppil4, Chordc1, Ehd3, Cog2, Sap30, Fbxw11, Thrap3, Ccdc90b, Tmem94, Rnaseh2c,
Tor1a, Tmem214, Rpgrip1l, Fto, Cdc6, Ncoa3, Zfp446, Tmem258, Pabpc1, Fen1, Mmachc, Ccdc163, Xpnpep3, St13, Snx17, Eif2b4, Armc1, Rpl15, Nkiras1, Stx16, Shprh, Zbtb40, Snrpb2, Zfpl1, Cdca5,
Pcbp2, Hsd17b4, Ccdc174, Wapl, Gtf3c2, Zfp444, Ndc1, Zdhhc14, Pnkd, Inip, Cfdp1, Aamp, Cmas, Cnot1, Derl1, Tubd1, Rps6kb1, Taco1, Pank4, Dync2li1, Sys1, Mcts2, Vezt, Fgd6, Lsm10,
Zscan20, Zfp277, Exd2, Dock4, Hsbp1, Ttbk2, Scaf1, Katnb1, Uspl1, Sfxn5, Gtf2h3, Eif2b1, Ppih, Pnisr, Mettl25, Ccdc59, Morf4l1, Bcl2l12, Sf3a3, Rpl34-ps1, Rpl34, Kctd5, Skp2, Lmbrd2, Dcps,
Ralbp1, Zfc3h1, Thap2, Cpox, Mtg1, Eri3, Unk, Cdk5, Nprl2, Naxd, Exo1, Cyb561d2, Exoc6b, Edem3, Dhx30, Neil1, Gpkow, Max, Smim30, Smn1, Rhbdd2, Coa3, Cntd1, Ccz1, Kmt2b,
Hbp1, Fyco1, Iqgap3, Zranb3, R3hdm1, Zfp692, Bckdk, Ndufa10, Dnajb6, Cuedc2, Rbl2, Tufm, Ybey, Mcm3ap, Hikeshi, Rangap1, Ggps1, Arid4b, Cbx1, Alkbh8, Mrps22, Txlna, Tyw2, Tab3, Zfp780b,
Golga7, Prdm15, Lmnb2, Wdr75, Rps27a, Clhc1, Ralgapa2, Ubxn4, Cherp, Rer1, Morn1, Tcea2, Rpl9, Otud4, Lias, Cdca8, Airim, Zfp606, Psma6, Rtf2, Rnmt, Neurl4, Ndufb5, Mrpl47, Mims1,
Csde1, 2810408A11Rik, Nr1d1, Tmco1, Invs, Erp44, Hdhd5, Eloc, Ddx49, Cope, Slc35e1, Ptdss2, Ipo7, Ahdc1, Wdr45b, Mrpl20, Marchf5, Cpeb3, Timm10, Psmb6, Mob2, Lrrc45, Cenpx, Ccdc117, Tssc4,
Tmem161a, Rab7, Zik1, Sdhaf3, Rad51, Arhgap44, Dhx16, Gid4, Dync1h1, Trpc4ap, Nvl, BC003965, Pomgnt2, Ccnt2, Ufm1, Cep162, Snx14, Rpa2, Diaph1, Aak1, Amn1, Mrpl12, Dus1l, Rcan1, Ube2g2,
Lman2, Ammecr1l, Ttc1, Kat7, Slc37a3, Amt, Tsnaxip1, Ranbp10, Golga1, Nutf2, Tfb2m, Cnst, Zfp513, Nip7, Nedd8, Mrpl11, Gmpr2, Cog8, Lrrc47, Kptn, Dynlt2a2, Dynlt2a3, Ermardl2, Zfp712, Slx4ip,
Mkks, Scnm1, Lysmd1, Ercc1, Zfp24, Taf9, Rad17, Med11, Ak6, Snrpe, Med15, Dnajc19, Gpank1, Csnk2b, Ahctf1, Lypla2, Sirt4, Emsy, Sugp1, Mau2, Gemin6, Srfbp1, Zfp354b, Ubr2, Snrnp27,
Cactin, Zfp110, Tmem11, Kcnn3, Fam193b, Tbc1d8b, Nicn1, LTO1, Cdip1, Tial1, Lemd2, Synj2bp, S2bpcox16, Pole3, 4933430I17Rik, Prpsap1, Grk5, Ca11, Gar1, Zfp128, Traf7, Whr1, Dxo, Thoc6, Ppil2,
Hcfc1r1, Stoml2, Osbpl11, Kat2a, Dedd, Zscan2, Phf13, Atg16l1, Tcte3, Rfc4, Ppip5k2, Ermardl1, Gin1, Thap1, Htra2, Dnttip2, Dpm2, Zzef1, Tmem43, Cyb5d2, Chchd4, Pigc, Nuf2, 4930558K02Rik, Vipas39,
Ahsa1, Ubqln4, Rcc1l, Lamtor2, Timm23, Parg, Wasf1, Cdc40, Rexo1, Rdh14, Utp3, Slc39a9, Kansl1, Erh, Trim41, Ess2, Sass6, Dennd1a, Zranb2, Cep97, Zfp623, Pigm, Hbs1l, Ndufa9, Mynn,
Irgq, Tbpl1, Dguok, Trmt44, Zfp174, Pla2g6, Zfp146, Mterf1b, Acbd5, Zfp2, Zmat5, Uqcr10, Slc38a7, Mon1a, Wdr25, Wars1, Sympk, Foxa3, Tmem59, Tceanc2, Cacybp, Rpl6, Kcnc3, Epn1, 4833439L19Rik,
C87436, Ttc41, Hsp90b1, Ddost, Rida, Pop1, Tbrg4, Tmem131, Tmed10, Tmem160, Rps21, Tmed2, Mea1, Klhdc3, Zmat2, Sp4, Pnpla6, Eapp, Ermard, Zswim9, Zfp239, Ubxn1, Lig1, Chmp6, Mrps10,
Fam222a, Zfp661, Ubxn8, Fsd1, Ube2h, Rps19bp1, Dnajb12, Fis1, Chfr, Atg101, Washc4, Supv3l1, Wrap73, Nup133, Rps23, Med17, Anapc15, Kif13b, Zfp617, Snupn, Chmp7, Cdk9, Rps12, Zfp868, Cbll1,
Wdr27, 1600012H06Rik, Nt5c3, Zfp383, Tmem198b, Rps3a1, Dnajc14, Ints9, Hmbox1, Cldn12, Trmt10b, Daxx, Zfp114, Ndufs2, Myl6b, C9orf72, Zfp879, Capn15, Ost4, Gtpbp4, Gps2, Atf6b, Utp23, Tfeb, Acadvl
